osmotic stress resistance: normal
Candida albicans SC5314, Candida Genome Database phenotype annotations

The level of resistance to high or low osmolarity.

Child terms with annotated genes: osmotic stress resistance: normal (D-glucitol) (1); osmotic stress resistance: normal (sodium chloride) (1)

Genes whose perturbation gives this phenotype (7):
- NIK1 (Nik1p): null, homozygous diploid, classical genetics PMID:11270409; null, homozygous diploid, classical genetics PMID:9618540
- VPS11 (tethering complex subunit): reduction of function, heterozygous diploid, classical genetics PMID:16215175
- NOT4 (CCR4-NOT core ubiquitin-protein ligase subunit): null, homozygous diploid, classical genetics PMID:14702416
- FAB1 (1-phosphatidylinositol-3-phosphate 5-kinase): null, homozygous diploid, classical genetics PMID:12117957
- SSK1 (mitogen-activated protein kinase kinase kinase): null, homozygous diploid, classical genetics, liquid or solid M199 pH 7.5 at 37 deg C, M199 pH 4.0 at 28 d PMID:10639412
- DOG1 (2-deoxyglucose-6-phosphatase): repressible, heterozygous diploid, classical genetics PMID:15796987
- STE11 (mitogen-activated protein kinase kinase kinase): null, homozygous diploid, classical genetics PMID:17804815
